microRNA set: fertilization
Species: Mus musculus
Database: miEAA, miRPathDB GO Biological process mature

microRNAs (2):
mmu-miR-503-5p, mmu-miR-664-3p
